Organism: Homo sapiens
Source: Enrichr library Tabula Sapiens
Set type: marker genes of a cell type
Resource: https://tabula-sapiens-portal.ds.czbiohub.org/

Genes (100):
- RPS14 (ribosomal protein S14)
- TMSB10 (thymosin beta 10)
- RPS9 (ribosomal protein S9)
- CXCL8 (C-X-C motif chemokine ligand 8)
- S100A6 (S100 calcium binding protein A6)
- IER3 (immediate early response 3)
- CCL3 (C-C motif chemokine ligand 3)
- MT-CO3 (mitochondrially encoded cytochrome c oxidase III)
- IL1B (interleukin 1 beta)
- HSPD1 (heat shock protein family D (Hsp60) member 1)
- RPS8 (ribosomal protein S8)
- CCL20 (C-C motif chemokine ligand 20)
- RPL12 (ribosomal protein L12)
- HSPH1 (heat shock protein family H (Hsp110) member 1)
- ANXA1 (annexin A1)
- SH3BGRL3 (SH3 domain binding glutamate rich protein like 3)
- RPS18 (ribosomal protein S18)
- BTG1 (BTG anti-proliferation factor 1)
- RPL34 (ribosomal protein L34)
- INSIG1 (insulin induced gene 1)
- MT-ND1 (mitochondrially encoded NADH dehydrogenase 1)
- MT-ATP6 (mitochondrially encoded ATP synthase 6)
- MT-ND3 (mitochondrially encoded NADH dehydrogenase 3)
- MRC1 (mannose receptor C-type 1)
- HSPA8 (heat shock protein family A (Hsp70) member 8)
- LYVE1 (lymphatic vessel endothelial hyaluronan receptor 1)
- VIM (vimentin)
- RPS2 (ribosomal protein S2)
- RPS27A (ribosomal protein S27a)
- MT-CO1 (mitochondrially encoded cytochrome c oxidase I)
- RPS23 (ribosomal protein S23)
- RPL11 (ribosomal protein L11)
- MT-ND4 (mitochondrially encoded NADH dehydrogenase 4)
- B2M (beta-2-microglobulin)
- EEF1A1 (eukaryotic translation elongation factor 1 alpha 1)
- S100A11 (S100 calcium binding protein A11)
- RPS11 (ribosomal protein S11)
- HSPA1A (heat shock protein family A (Hsp70) member 1A)
- NFKBIA (NFKB inhibitor alpha)
- RPS27 (ribosomal protein S27)
- CEBPB (CCAAT enhancer binding protein beta)
- RPL32 (ribosomal protein L32)
- S100A9 (S100 calcium binding protein A9)
- SELENOP (selenoprotein P)
- C1QB (complement C1q B chain)
- EIF1 (eukaryotic translation initiation factor 1)
- RPS16 (ribosomal protein S16)
- RPL41 (ribosomal protein L41)
- CXCL2 (C-X-C motif chemokine ligand 2)
- S100A10 (S100 calcium binding protein A10)
- RPL13A (ribosomal protein L13a)
- MT-CO2 (mitochondrially encoded cytochrome c oxidase II)
- RPL30 (ribosomal protein L30)
- C1QA (complement C1q A chain)
- CST3 (cystatin C)
- RPL37A (ribosomal protein L37a)
- F13A1 (coagulation factor XIII A chain)
- THBS1 (thrombospondin 1)
- RPS19 (ribosomal protein S19)
- RNASE1 (ribonuclease A family member 1, pancreatic)
- FTH1 (ferritin heavy chain 1)
- FTL (ferritin light chain)
- HSPA1B (heat shock protein family A (Hsp70) member 1B)
- RPS24 (ribosomal protein S24)
- PTMA (prothymosin alpha)
- DNAJA1 (DnaJ heat shock protein family (Hsp40) member A1)
- RPLP2 (ribosomal protein lateral stalk subunit P2)
- H3-3B (H3.3 histone B)
- TIMP1 (TIMP metallopeptidase inhibitor 1)
- MT-CYB (mitochondrially encoded cytochrome b)
- MT-ND2 (mitochondrially encoded NADH dehydrogenase 2)
- RPL39 (ribosomal protein L39)
- HSP90AB1 (heat shock protein 90 alpha family class B member 1)
- RPL37 (ribosomal protein L37)
- SOD2 (superoxide dismutase 2)
- TPT1 (tumor protein, translationally-controlled 1)
- RPL19 (ribosomal protein L19)
- TMSB4X (thymosin beta 4 X-linked)
- CTSB (cathepsin B)
- S100A4 (S100 calcium binding protein A4)
- SRGN (serglycin)
- EREG (epiregulin)
- DNAJB1 (DnaJ heat shock protein family (Hsp40) member B1)
- S100A8 (S100 calcium binding protein A8)
- CD44 (CD44 molecule (IN blood group))
- HSP90AA1 (heat shock protein 90 alpha family class A member 1)
- MT2A (metallothionein 2A)
- RPS28 (ribosomal protein S28)
- RPLP1 (ribosomal protein lateral stalk subunit P1)
- FOS (Fos proto-oncogene, AP-1 transcription factor subunit)
- CXCL3 (C-X-C motif chemokine ligand 3)
- RPS4X (ribosomal protein S4 X-linked)
- RPL28 (ribosomal protein L28)
- OAZ1 (ornithine decarboxylase antizyme 1)
- LYZ (lysozyme)
- ACTG1 (actin gamma 1)
- PLAUR (plasminogen activator, urokinase receptor)
- HSPA5 (heat shock protein family A (Hsp70) member 5)
- CD163 (CD163 molecule)
- MT-ND5 (mitochondrially encoded NADH dehydrogenase 5)

Gene list: Muscle-macrophage
